Disease: junctional epidermolysis bullosa with pyloric atresia
Species: Xenopus laevis
Database: Alliance of Genome Resources disease annotations
Description: A junctional epidermolysis bullosa characterized by generalized blistering at birth with congenital atresia of the pylorus and rarely of other portions of the gastrointestinal tract and that has material basis in mutations in the ITGB4 or ITGA6 genes.
Identifier: DOID:0060733
Synonyms: aplasia cutis congenita with gastrointestinal atresia; Carmi syndrome; EB-PA; EB-PA-ACC; epidermolysis bullosa junctionalis with pyloric atresia; epidermolysis bullosa with pyloric atresia
Parent terms: is a autosomal recessive disease; is a ectodermal dysplasia; is a junctional epidermolysis bullosa
Evidence codes: IEA electronic annotation

Associated genes (4):
- itga6.S (integrin subunit alpha 6 S homeolog): implicated via orthology, IEA based on ITGA6 (Hsa)
- itgb4.L (integrin subunit beta 4 L homeolog): implicated via orthology, IEA based on ITGB4 (Hsa)
- itgb4.S (integrin subunit beta 4 S homeolog): implicated via orthology, IEA based on ITGB4 (Hsa)
- itga6.L (integrin subunit alpha 6 L homeolog): implicated via orthology, IEA based on ITGA6 (Hsa)
